Relations of Homo sapiens MT1P3 in curated interaction databases, through Pathway Commons

MT1P3 interacts with CAP2 (BioGRID) [PMID 25416956].